Phyllotis bonariensis: curated Gene Ontology annotations
Source: UniProt-GOA
Evidence codes: ISS sequence or structural similarity

mitochondrial inner membrane (cellular component, GO:0005743)
- MT-CYB (Cytochrome b): located in, ISS
